GO term: mitotic spindle assembly checkpoint signaling
Species: Rattus norvegicus
Database: Gene Ontology annotations
Description: A mitotic cell cycle checkpoint that delays mitotic sister chromatid separation and consequently the mitotic metaphase/anaphase transition until the spindle is correctly assembled and chromosomes are attached to the spindle. Spindle assembly checkpoint signaling begins with the activated Mph family kinase, and results in the inhibition of the Anaphase Promoting Complex and its activator Sleepy/Cdc20 by the mitotic checkpoint complex (MCC).
Identifier: GO:0007094
Synonyms: mitotic cell cycle spindle assembly checkpoint; mitotic checkpoint; mitotic spindle assembly checkpoint; mitotic spindle assembly checkpoint signalling; signal transduction involved in mitotic cell cycle spindle assembly checkpoint; signal transduction involved in mitotic spindle assembly checkpoint
Parent terms: is a negative regulation of mitotic metaphase/anaphase transition; is a spindle assembly checkpoint signaling; is a mitotic spindle checkpoint signaling
Aspect: biological process
Evidence codes: IBA biological aspect of ancestor; IEA electronic annotation; ISO sequence orthology; ISS sequence or structural similarity

Genes annotated directly (17):
- Apc (APC regulator of WNT signaling pathway): acts upstream of or within, ISO
- Atm (ATM serine/threonine kinase): involved in, ISO
- Bub1 (BUB1 mitotic checkpoint serine/threonine kinase): involved in, IEA; IBA; ISO
- Bub1b (BUB1 mitotic checkpoint serine/threonine kinase B): involved in, IEA; IBA; ISO
- Cenpe (centromere protein E): involved in, ISO
- Haspin (histone H3 associated protein kinase): involved in, IEA; ISO
- Khdc3 (KH domain containing 3, subcortical maternal complex member): acts upstream of or within, ISO
- Kntc1 (kinetochore associated 1): involved in, IBA; IEA; ISO
- Mad1l1 (mitotic arrest deficient 1 like 1): involved in, IEA; ISO
- Mad2l1 (mitotic arrest deficient 2 like 1): acts upstream of or within, ISO | involved in, IBA; ISO
- Spdl1 (spindle apparatus coiled-coil protein 1): involved in, IEA
- Tex14 (testis expressed 14, intercellular bridge forming factor): involved in, IEA; ISS; IBA; ISO
- Ttk (Ttk protein kinase): involved in, IEA; ISO
- Zfp207 (zinc finger protein 207): involved in, ISO
- Zw10 (zw10 kinetochore protein): involved in, ISS; IBA; IEA; ISO
- Zwilch (zwilch kinetochore protein): involved in, IBA; IEA; ISO
- Zwint (ZW10 interacting kinetochore protein): involved in, IBA; ISO

Genes annotated directly: involved in, ISS; ISO (6):
- Birc5 (baculoviral IAP repeat-containing 5)
- Ik (IK cytokine)
- Klhl22 (kelch-like family member 22)
- Plk1 (polo-like kinase 1)
- Tpr (translocated promoter region, nuclear basket protein)
- Trip13 (thyroid hormone receptor interactor 13)
